Organism: Homo sapiens
Source: miEAA, miRTarBase mature

microRNAs (47):
- hsa-miR-6758-5p
- hsa-miR-3137
- hsa-miR-642a-5p
- hsa-miR-6830-3p
- hsa-miR-607
- hsa-miR-5582-5p
- hsa-miR-4732-3p
- hsa-miR-6892-3p
- hsa-miR-139-5p
- hsa-miR-2113
- hsa-miR-6715b-3p
- hsa-miR-1324
- hsa-miR-6856-5p
- hsa-miR-4469
- hsa-miR-2276-5p
- hsa-miR-6739-3p
- hsa-miR-6715a-3p
- hsa-miR-765
- hsa-miR-4743-3p
- hsa-miR-6894-5p
- hsa-miR-218-5p
- hsa-miR-5188
- hsa-miR-7154-3p
- hsa-miR-361-3p
- hsa-miR-511-5p
- hsa-miR-4652-3p
- hsa-miR-6732-3p
- hsa-miR-20b-3p
- hsa-miR-6793-3p
- hsa-miR-6515-3p
- hsa-miR-7106-3p
- hsa-miR-1243
- hsa-miR-6832-5p
- hsa-miR-6888-3p
- hsa-miR-766-5p
- hsa-miR-1236-3p
- hsa-miR-940
- hsa-miR-7107-3p
- hsa-miR-4751
- hsa-miR-3654
- hsa-miR-3120-5p
- hsa-miR-483-3p
- hsa-miR-6753-3p
- hsa-miR-3922-5p
- hsa-miR-4732-5p
- hsa-miR-7847-3p
- hsa-miR-4700-3p

microRNA set: KSR2
